Organism: Danio rerio
Source: Gene Ontology annotations
Aspect: biological process
Evidence codes: IBA biological aspect of ancestor; IEA electronic annotation

Genes annotated directly (4):
- zgc:113263 (zgc:113263): involved in, IEA; IBA
- tinf2 (TERF1 (TRF1)-interacting nuclear factor 2): involved in, IEA; IBA
- acd (ACD shelterin complex subunit and telomerase recruitment factor): involved in, IEA; IBA
- stn1 (STN1 subunit of CST complex): involved in, IEA

Further genes annotated to more specific terms (4):
- dclre1b (DNA cross-link repair 1B)
- nbn (nibrin)
- terf2 (telomeric repeat binding factor 2)
- terf2ip (telomeric repeat binding factor 2, interacting protein)

GO term: telomere capping
A process in which telomeres are protected from degradation and fusion, thereby ensuring chromosome stability by protecting the ends from both degradation and from being recognized as damaged DNA. May be mediated by specific single- or double-stranded telomeric DNA binding proteins.
Identifier: GO:0016233
Synonyms: telomere end protection
Parent terms: is a telomere maintenance
Child terms with annotated genes: protection from non-homologous end joining at telomere (4); telomeric 3' overhang formation (1)
